Relations of Homo sapiens SNAPC4 in curated interaction databases, through Pathway Commons

SNAPC4 interacts with ANKRD36B (BioGRID) [PMID 33961781]; ARFGAP3 (BioGRID) [PMID 35271311]; ATG16L1 (IntAct/BioGRID) [PMID 20562859]; AURKB (BioGRID) [PMID 31586073]; BCOR (BioGRID) [PMID 33961781]; BCORL1 (BioGRID) [PMID 33961781]; BRF2 (HPRD) [PMID 12621023]; CAMK2G (BioGRID) [PMID 33961781]; CDC23 (BioGRID) [PMID 33961781]; CDC5L (IntAct) [PMID 20467437]; CEP164 (BioGRID) [PMID 33961781]; CLTCL1 (BioGRID) [PMID 33961781]; CSNK2A1 (BioGRID) [PMID 35271311]; CSNK2A2 (BioGRID) [PMID 35271311]; CSNK2B (BioGRID) [PMID 35271311]; CT45A5 (BioGRID) [PMID 33961781]; CTR9 (BioGRID) [PMID 33961781]; DYNC2H1 (BioGRID) [PMID 33961781]; H3-3A (BioGRID) [PMID 36089195]; H3-3B (BioGRID) [PMID 36089195]; HNRNPD (BioGRID) [PMID 15231747]; HOXA4 (BioGRID) [PMID 33961781]; IFT172 (BioGRID) [PMID 33961781]; IFT52 (BioGRID) [PMID 33961781]; INF2 (BioGRID) [PMID 33961781].
SNAPC4 interacts with IQCB1 (BioGRID) [PMID 33961781]; JMJD4 (BioGRID) [PMID 33961781]; KDM5B (BioGRID) [PMID 33961781]; KDM5C (BioGRID) [PMID 33961781]; KIAA0232 (BioGRID) [PMID 33961781]; KIAA0586 (BioGRID) [PMID 33961781]; KIF20A (BioGRID) [PMID 31586073]; KNL1 (BioGRID) [PMID 33961781]; MAPK6 (IntAct/BioGRID) [PMID 21900206]; METTL3 (BioGRID) [PMID 33961781]; MTFR2 (BioGRID) [PMID 33961781]; N4BP2 (BioGRID) [PMID 33961781]; N4BP2L2 (BioGRID) [PMID 33961781]; NBR1 (BioGRID) [PMID 33961781]; NCAPH2 (IntAct/BioGRID) [PMID 28514442, 33961781]; NFKBIL1 (BioGRID) [PMID 33961781]; OFD1 (BioGRID) [PMID 33961781]; PHF8 (BioGRID) [PMID 33961781]; PHLDB3 (BioGRID) [PMID 33961781]; PIK3C2A (BioGRID) [PMID 33961781]; PIP5K1A (BioGRID) [PMID 33961781]; PLCD4 (BioGRID) [PMID 33961781]; PLEKHG4 (BioGRID) [PMID 33961781]; POLE (BioGRID) [PMID 33961781]; POU2F1 (BioGRID/HPRD) [PMID 9418884, 11856838].
SNAPC4 interacts with PRC1 (BioGRID) [PMID 31586073]; PRPS2 (BioGRID) [PMID 33961781]; PSME3 (IntAct/BioGRID) [PMID 26186194, 28514442, 33961781]; RNF40 (BioGRID) [PMID 33961781]; RPL22 (BioGRID) [PMID 33961781]; S100P (BioGRID) [PMID 33961781]; SAMD11 (BioGRID) [PMID 33961781]; SMG7 (BioGRID) [PMID 33961781]; SNAPC1 (IntAct/BioGRID/HPRD) [PMID 11056176, 26186194, 28514442, 33961781]; SNAPC2 (BIND/BioGRID/HPRD) [PMID 8524284, 9418884, 11056176, 33961781]; SNAPC3 (BioGRID) [PMID 33961781]; SNAPC5 (BIND/BioGRID/HPRD) [PMID 11056176, 33961781]; TAF10 (BioGRID) [PMID 17643375]; TBP (BioGRID/HPRD) [PMID 12621023]; TCEAL9 (BioGRID) [PMID 33961781]; TEDC1 (BioGRID) [PMID 33961781]; TNIK (IntAct) [PMID 31413325]; TOP3B (BioGRID) [PMID 35748872]; TRIM25 (IntAct) [PMID 23853584]; TRIM37 (BioGRID) [PMID 33961781]; TRIM52 (BioGRID) [PMID 33961781]; TTC38 (BioGRID) [PMID 33961781]; USPL1 (BioGRID) [PMID 33961781]; WDR19 (BioGRID) [PMID 33961781].
SNAPC4 is in a complex with SNAPC1 (CORUM) [PMID 11056176]; SNAPC2 (CORUM) [PMID 11056176]; SNAPC3 (CORUM) [PMID 11056176]; SNAPC5 (CORUM) [PMID 11056176].